Organism: Homo sapiens
Source: Enrichr library Virus-Host PPI P-HIPSTer 2020
Set type: human proteins that interact, or are predicted to interact, with a virus or viral protein
Resource: http://phipster.org/

Genes (50):
FN1, TK1, VCAM1, VCP, NPM1, ABL1, GRB2, YWHAB, CTNNB1, TAP2, F2, BAG3, YWHAG, ESR1, HSP90AA1, DIAPH1, CSNK2A1, EVL, FASLG, ATM, TRIB3, SFN, CUL3, CDK2, PLEC,
SQSTM1, HSP90AB1, TARS1, TERF2, EP300, BRCA1, CBX5, YWHAH, TP53, APP, SRC, STAT3, YWHAQ, CALR, TERF1, YWHAZ, CUL1, TRAF2, LILRB1, VARS1, CD8A, SRPK2, STAT1, YWHAE, EZR

Gene set: Norovirus Hu/GII.4/CHDC3967/1988/US full_polyprotein 1..1699
